PMC4077721-NIHMS539023-supplement-1.pdf-0-MKX MKX
Homo sapiens, Enrichr library Rummagene transcription factors

Study: PMC4077721
Set type: gene sets mined from supplementary tables of open-access papers
Resource: https://rummagene.com/

Genes (77):
ABLIM3, ADAMDEC1, ADAR, ADM, AHNAK2, AKT3, APOL6, ARHGEF3, ATF3, ATP10D, BCL3, CCNA1, CCR1, CD80, CEBPD, CLEC4D, CX3CL1, DTX3L, DUSP5, EHD4, ERLIN1, GAK, GBP1, GBP2, GBP3,
HERC6, IFI44L, IFIT1, IFIT1B, IFIT2, IFITM2, IFITM3, IFNLR1, IL15RA, IL1R1, IL1RN, IL6ST, IMPA2, JAK2, LEPR, LIPA, MAFB, MCOLN2, MICA, MICB, MT1X, MT2A, MX1, MX2, NCF1,
NCF1B, NCF1C, NPAS2, NT5C3A, OGFR, PPM1K, RASSF4, RBCK1, RNF114, SLC15A3, SPATS2L, STAT1, STAT2, SUN2, TAP2, TCF7L2, TDRD7, TENT5A, THBD, TMEM268, TNFAIP3, TRAFD1, TRIM14, TRIM21, TRIM34,
WHAMM, ZNF385B
